PMC3921136-CIN-13-2014-021-s001.pdf-224-ZIC1 ZIC1
Homo sapiens, Enrichr library Rummagene transcription factors

Study: PMC3921136
Set type: gene sets mined from supplementary tables of open-access papers
Resource: https://rummagene.com/

Genes (60):
- ZBTB35 (zinc finger and BTB domain containing 35)
- ZIC1 (Zic family zinc finger 1)
- ZIC2 (Zic family zinc finger 2)
- ZIC3 (Zic family zinc finger 3)
- ZIC4 (Zic family zinc finger 4)
- ZKSCAN1 (zinc finger with KRAB and SCAN domains 1)
- ZKSCAN3 (zinc finger with KRAB and SCAN domains 3)
- ZKSCAN4 (zinc finger with KRAB and SCAN domains 4)
- ZKSCAN5 (zinc finger with KRAB and SCAN domains 5)
- ZKSCAN7 (zinc finger with KRAB and SCAN domains 7)
- ZMAT1 (zinc finger matrin-type 1)
- ZMAT2 (zinc finger matrin-type 2)
- ZMAT3 (zinc finger matrin-type 3)
- ZMAT4 (zinc finger matrin-type 4)
- ZMAT5 (zinc finger matrin-type 5)
- ZMIZ1 (zinc finger MIZ-type containing 1)
- ZMIZ2 (zinc finger MIZ-type containing 2)
- ZMPSTE24 (zinc metallopeptidase STE24)
- ZMYM1 (zinc finger MYM-type containing 1)
- ZMYM2 (zinc finger MYM-type containing 2)
- ZMYM3 (zinc finger MYM-type containing 3)
- ZMYM4 (zinc finger MYM-type containing 4)
- ZMYM5 (zinc finger MYM-type containing 5)
- ZMYM6 (zinc finger MYM-type containing 6)
- ZMYND10 (zinc finger MYND-type containing 10)
- ZMYND11 (zinc finger MYND-type containing 11)
- ZMYND12 (zinc finger MYND-type containing 12)
- ZMYND15 (zinc finger MYND-type containing 15)
- ZMYND19 (zinc finger MYND-type containing 19)
- ZMYND8 (zinc finger MYND-type containing 8)
- ZNF107 (zinc finger protein 107)
- ZNF117 (zinc finger protein 117)
- ZNF12 (zinc finger protein 12)
- ZNF124 (zinc finger protein 124)
- ZNF136 (zinc finger protein 136)
- ZNF142 (zinc finger protein 142)
- ZNF143 (zinc finger protein 143)
- ZNF146 (zinc finger protein 146)
- ZNF148 (zinc finger protein 148)
- ZNF174 (zinc finger protein 174)
- ZNF18 (zinc finger protein 18)
- ZNF180 (zinc finger protein 180)
- ZNF184 (zinc finger protein 184)
- ZNF185 (zinc finger protein 185 with LIM domain)
- ZNF208 (zinc finger protein 208)
- ZNF490 (zinc finger protein 490)
- ZNF595 (zinc finger protein 595)
- ZNF670 (zinc finger protein 670)
- ZNF708 (zinc finger protein 708)
- ZNF716 (zinc finger protein 716)
- ZNF718 (zinc finger protein 718)
- ZNF726 (zinc finger protein 726)
- ZNF728 (zinc finger protein 728)
- ZNF729 (zinc finger protein 729)
- ZNF732 (zinc finger protein 732)
- ZNF852 (zinc finger protein 852)
- ZNF90 (zinc finger protein 90)
- ZNF91 (zinc finger protein 91)
- ZNF99 (zinc finger protein 99)
- ZSCAN26 (zinc finger and SCAN domain containing 26)
